Organism: Homo sapiens
Source: Harmonizome dataset HMDB Metabolites of Enzymes
Set type: metabolite
Association: protein-metabolite associations by manual literature curation
Measurement: association by literature curation

Genes (77):
- ABCB4 (ATP binding cassette subfamily B member 4)
- APOA5 (apolipoprotein A5)
- ARFGAP1 (ARF GTPase activating protein 1)
- ATP10A (ATPase phospholipid transporting 10A (putative))
- ATP10B (ATPase phospholipid transporting 10B (putative))
- ATP10D (ATPase phospholipid transporting 10D (putative))
- ATP11A (ATPase phospholipid transporting 11A)
- ATP11B (ATPase phospholipid transporting 11B (putative))
- ATP11C (ATPase phospholipid transporting 11C (ATP11C blood group))
- ATP8A1 (ATPase phospholipid transporting 8A1)
- ATP8A2 (ATPase phospholipid transporting 8A2)
- ATP8B1 (ATPase phospholipid transporting 8B1)
- ATP8B2 (ATPase phospholipid transporting 8B2)
- ATP8B3 (ATPase phospholipid transporting 8B3)
- ATP8B4 (ATPase phospholipid transporting 8B4 (putative))
- ATP9A (ATPase phospholipid transporting 9A)
- BDH1 (3-hydroxybutyrate dehydrogenase 1)
- CEPT1 (choline/ethanolamine phosphotransferase 1)
- CHKA (choline kinase alpha)
- CHPT1 (choline phosphotransferase 1)
- CLC (Charcot-Leyden crystal galectin)
- LCAT (lecithin-cholesterol acyltransferase)
- LPCAT1 (lysophosphatidylcholine acyltransferase 1)
- LPCAT2 (lysophosphatidylcholine acyltransferase 2)
- LPCAT3 (lysophosphatidylcholine acyltransferase 3)
- LRAT (lecithin retinol acyltransferase)
- LYPLA1 (lysophospholipase 1)
- LYPLA2 (lysophospholipase 2)
- MOGAT2 (monoacylglycerol O-acyltransferase 2)
- PCTP (phosphatidylcholine transfer protein)
- PCYT1A (phosphate cytidylyltransferase 1A, choline)
- PCYT1B (phosphate cytidylyltransferase 1B, choline)
- PEBP1 (phosphatidylethanolamine binding protein 1)
- PEBP4 (phosphatidylethanolamine binding protein 4)
- PEMT (phosphatidylethanolamine N-methyltransferase)
- PITPNA (phosphatidylinositol transfer protein alpha)
- PITPNB (phosphatidylinositol transfer protein beta)
- PITPNM1 (phosphatidylinositol transfer protein membrane associated 1)
- PITPNM2 (phosphatidylinositol transfer protein membrane associated 2)
- PITPNM3 (PITPNM family member 3)
- PLA2G10 (phospholipase A2 group X)
- PLA2G12A (phospholipase A2 group XIIA)
- PLA2G12B (phospholipase A2 group XIIB)
- PLA2G15 (phospholipase A2 group XV)
- PLA2G1B (phospholipase A2 group IB)
- PLA2G2A (phospholipase A2 group IIA)
- PLA2G2C (phospholipase A2 group IIC)
- PLA2G2D (phospholipase A2 group IID)
- PLA2G2E (phospholipase A2 group IIE)
- PLA2G2F (phospholipase A2 group IIF)
- PLA2G3 (phospholipase A2 group III)
- PLA2G4A (phospholipase A2 group IVA)
- PLA2G4B (phospholipase A2 group IVB)
- PLA2G4C (phospholipase A2 group IVC)
- PLA2G4D (phospholipase A2 group IVD)
- PLA2G4E (phospholipase A2 group IVE)
- PLA2G4F (phospholipase A2 group IVF)
- PLA2G5 (phospholipase A2 group V)
- PLA2G6 (phospholipase A2 group VI)
- PLB1 (phospholipase B1)
- PLCD3 (phospholipase C delta 3)
- PLD1 (phospholipase D1)
- PLD2 (phospholipase D2)
- PLD3 (phospholipase D family member 3)
- PLD4 (phospholipase D family member 4)
- PLD6 (phospholipase D family member 6)
- PLSCR1 (phospholipid scramblase 1)
- PLSCR2 (phospholipid scramblase 2)
- PLSCR3 (phospholipid scramblase 3)
- PLSCR4 (phospholipid scramblase 4)
- PLSCR5 (phospholipid scramblase family member 5)
- PLTP (phospholipid transfer protein)
- PNPLA6 (patatin like domain 6, lysophospholipase)
- PTDSS1 (phosphatidylserine synthase 1)
- SCGB1A1 (secretoglobin family 1A member 1)
- SGMS1 (sphingomyelin synthase 1)
- SGMS2 (sphingomyelin synthase 2)

Set: PC(18:1(11Z)/18:1(9Z))
Link: http://www.hmdb.ca/metabolites/HMDB08071
